Category: Metabolism: polyamine
Species: Caenorhabditis elegans
Database: WormCat

Genes (7):
- spds-1 (PABS domain-containing protein)
- oaz-1 (Ornithine decarboxylase antizyme)
- D2023.4 (Thialysine N-epsilon-acetyltransferase)
- odc-1 (Ornithine decarboxylase)
- amx-3 (Amine oxidase domain-containing protein)
- smd-1 (S-adenosylmethionine decarboxylase beta chain)
- azin-1 (AntiZyme INhibitor;Antizyme inhibitor 1;BRCA1)
